Organism: Caenorhabditis elegans
Source: Alliance of Genome Resources disease annotations
Evidence codes: IEA electronic annotation

Associated genes (1):
- inso-1 (BTB domain-containing protein): implicated via orthology, IEA based on KCTD17 (Hsa)

Disease: myoclonic dystonia 26
A myoclonic dystonia characterized by onset of myoclonic jerks affecting the upper limbs, progressing to dystonia with predominant involvement of the craniocervical regions, and has material basis in autosomal dominant inheritance of heterozygous mutation in the KCTD17 gene on chromosome 22q12.
Identifier: DOID:0090036
Synonyms: DYT26
Parent terms: is a autosomal dominant disease; is a myoclonic dystonia
